# cardioblast cell fate specification

Organism: Drosophila melanogaster
Source: Gene Ontology annotations
Aspect: biological process
Evidence codes: IGI genetic interaction; IMP mutant phenotype

The process in which a cell becomes capable of differentiating autonomously into a cardioblast cell in an environment that is neutral with respect to the developmental pathway; upon specification, the cell fate can be reversed. A cardioblast is a cardiac precursor cell. It is a cell that has been committed to a cardiac fate, but will undergo more cell division rather than terminally differentiating.

Genes annotated directly (3):
- fz (frizzled): involved in, IGI with fz2 PMID:10457026
- fz2 (frizzled 2): involved in, IGI with fz PMID:10457026
- robo2 (roundabout 2): involved in, IMP PMID:16888037

Identifier: GO:0042685
Parent terms: is a cardiac cell fate specification; part of cardioblast cell fate commitment
